Compound: Coniinum
Species: Homo sapiens
Database: Probes & Drugs

Targets (11):
- CHRNA7 (cholinergic receptor nicotinic alpha 7 subunit): biochemical pActivity 4.01
- CHRNA3 (cholinergic receptor nicotinic alpha 3 subunit): biochemical pActivity 4.01
- CHRNB4 (cholinergic receptor nicotinic beta 4 subunit): biochemical pActivity 4.01
- CHRNA10 (cholinergic receptor nicotinic alpha 10 subunit): biochemical pActivity 4.01
- CHRNA2 (cholinergic receptor nicotinic alpha 2 subunit): biochemical pActivity 4.01
- CHRNA4 (cholinergic receptor nicotinic alpha 4 subunit): biochemical pActivity 4.01
- CHRNB3 (cholinergic receptor nicotinic beta 3 subunit): biochemical pActivity 4.01
- CHRNA6 (cholinergic receptor nicotinic alpha 6 subunit): biochemical pActivity 4.01
- CHRNA5 (cholinergic receptor nicotinic alpha 5 subunit): biochemical pActivity 4.01
- CHRNA9 (cholinergic receptor nicotinic alpha 9 subunit): biochemical pActivity 4.01
- CHRNB2 (cholinergic receptor nicotinic beta 2 subunit): biochemical pActivity 4.01
